# ZNF35

Organism: Homo sapiens
Source: miEAA, miRTarBase mature

microRNAs (53):
hsa-miR-106a-5p, hsa-miR-106b-5p, hsa-miR-1183, hsa-miR-1247-3p, hsa-miR-15a-3p, hsa-miR-17-5p, hsa-miR-181a-5p, hsa-miR-2054, hsa-miR-20a-5p, hsa-miR-20b-5p, hsa-miR-21-5p, hsa-miR-221-3p, hsa-miR-2278, hsa-miR-25-5p, hsa-miR-26b-5p, hsa-miR-297, hsa-miR-335-5p, hsa-miR-340-5p, hsa-miR-34b-3p, hsa-miR-3614-5p, hsa-miR-3622b-5p, hsa-miR-377-5p, hsa-miR-4286, hsa-miR-4289, hsa-miR-4293,
hsa-miR-4501, hsa-miR-455-3p, hsa-miR-4645-5p, hsa-miR-4673, hsa-miR-4717-5p, hsa-miR-4742-3p, hsa-miR-4755-3p, hsa-miR-519a-3p, hsa-miR-519b-3p, hsa-miR-519c-3p, hsa-miR-519d-3p, hsa-miR-520a-5p, hsa-miR-525-5p, hsa-miR-526b-3p, hsa-miR-567, hsa-miR-5704, hsa-miR-6086, hsa-miR-616-3p, hsa-miR-6499-3p, hsa-miR-6500-3p, hsa-miR-6516-5p, hsa-miR-658, hsa-miR-6795-3p, hsa-miR-6806-5p, hsa-miR-6807-5p,
hsa-miR-6826-3p, hsa-miR-6887-3p, hsa-miR-93-5p
